Relations of Homo sapiens CXCL17 in MSigDB transcription factor motif sets, through Pathway Commons

CXCL17 has its expression controlled by AR; FOXO4; NF1; SRY.